# Singlet-4 iModulon

Organism: Pseudomonas aeruginosa PAO1
Source: iModulonDB, dataset precise364
Method: independent component analysis of an RNA expression compendium
Expression variance explained: 0.13%

Member genes:
- PA0135: hypothetical protein

Category: Singlet
